Disease: Paroxysmal Ventricular Fibrillation
Species: Rattus norvegicus
Database: Rat Genome Database disease ontology annotations
Identifier: DOID:9004416
Synonyms: Idiopathic ventricular fibrillation; Paroxysmal familial ventricular fibrillation
Parent terms: is a Ventricular Fibrillation
Child terms with annotated genes: Ventricular Fibrillation, Paroxysmal Familial, 2 (1); Ventricular Fibrillation, Paroxysmal Familial, 1 (2)
Evidence codes: ISO sequence orthology

Genes annotated directly (9):
- Snta1 (syntrophin, alpha 1): ISO from ClinVar PMID:28492532
- Scn5a (sodium voltage-gated channel alpha subunit 5): ISO from CTD; ISO from ClinVar PMID:12354768
- Dsp (desmoplakin): ISO from ClinVar PMID:25741868
- Dpp6 (dipeptidyl peptidase like 6): ISO from CTD; ISO PMID:19285295
- Kcnh2 (potassium voltage-gated channel subfamily H member 2): ISO from ClinVar PMID:25741868
- Ryr2 (ryanodine receptor 2): ISO from ClinVar PMID:25741868
- Lmna (lamin A/C): ISO from ClinVar PMID:23703017
- Myh7 (myosin heavy chain 7): ISO from ClinVar PMID:18414213
- Cacnb2 (calcium voltage-gated channel auxiliary subunit beta 2): ISO from ClinVar PMID:20817017
